Organism: Homo sapiens
Source: Harmonizome dataset GeneRIF Biological Term Annotations
Set type: biological term
Association: gene-biological term associations from literature-supported statements describing functions of genes
Measurement: association by literature curation

Genes (9):
ATXN2, CASP3, DSCAM, EXOSC3, PHOX2B, PON1, PON2, PON3, SNCB

Gene list: pons
A broad mass of chiefly transverse nerve fibers conspicuous on the ventral surface of the brain of man and lower mammals at the anterior end of the medulla oblongata. (BRENDA Tissue and Enzyme Source Ontology, BTO_0001101)
